peptidase inhibitor activity
Drosophila melanogaster, Gene Ontology annotations

Binds to and stops, prevents or reduces the activity of a peptidase, any enzyme that catalyzes the hydrolysis peptide bonds.

Identifier: GO:0030414
Parent terms: is a enzyme inhibitor activity; is a peptidase regulator activity
Child terms with annotated genes: endopeptidase inhibitor activity (113)
Aspect: molecular function
Evidence codes: IEA electronic annotation; IKR key residues; ISM sequence model

Genes annotated directly (1):
- Sfp24Ba (Seminal fluid protein 24Ba): enables, ISM PMID:18666829

Genes annotated directly: enables, IEA (5):
CG30197 CG5639 Hasp Kal1 Ppn

Shown not to apply (12):
- Spn43Ab (Serpin 43Ab)
- Spn47C (Serpin 47C)
- Spn85F (Serpin 85F): enables, IKR PMID:19849829
- Spn53F (Serpin 53F)
- Spn75F (Serpin 75F)
- Spn31A (Serpin 31A): enables, IKR PMID:19849829
- Spn28Db (Serpin 28Db): enables, IKR PMID:19849829
- Spn100A (Serpin 100A): enables, IKR PMID:19849829
- Spn77Bb (Serpin 77Bb): enables, IKR PMID:19849829
- Spn43Ad (Serpin 43Ad)
- Spn77Bc (Serpin 77Bc): enables, IKR PMID:19849829
- Acp76A (Accessory gland protein 76A): enables, IKR PMID:19849829

Further genes annotated to more specific terms (110):
- Acp24A4 (Accessory gland protein 24A4)
- Acp62F (Accessory gland protein 62F)
- axo (axotactin)
- cer (crammer)
- CG10031 (uncharacterized protein)
- CG1077 (uncharacterized protein)
- CG12716 (uncharacterized protein)
- CG13694 (uncharacterized protein)
- CG13748 (uncharacterized protein)
- CG14298 (uncharacterized protein)
- CG14933 (uncharacterized protein)
- CG15369 (uncharacterized protein)
- CG15418 (uncharacterized protein)
- CG15721 (uncharacterized protein)
- CG16704 (uncharacterized protein)
- CG16713 (uncharacterized protein)
- CG17380 (uncharacterized protein)
- CG17739 (uncharacterized protein)
- CG2816 (uncharacterized protein)
- CG30046 (uncharacterized protein)
- CG30203 (uncharacterized protein)
- CG31313 (uncharacterized protein)
- CG31515 (uncharacterized protein)
- CG31609 (uncharacterized protein)
- CG31704 (uncharacterized protein)
- CG31777 (uncharacterized protein)
- CG31778 (uncharacterized protein)
- CG32354 (uncharacterized protein)
- CG34276 (uncharacterized protein)
- CG34280 (uncharacterized protein)
- CG34454 (uncharacterized protein)
- CG3513 (uncharacterized protein)
- CG3604 (uncharacterized protein)
- CG42460 (uncharacterized protein)
- CG42464 (uncharacterized protein)
- CG42465 (uncharacterized protein)
- CG42467 (uncharacterized protein)
- CG42486 (uncharacterized protein)
- CG42537 (uncharacterized protein)
- CG42538 (uncharacterized protein)
- CG42713 (uncharacterized protein)
- CG42716 (uncharacterized protein)
- CG42717 (uncharacterized protein)
- CG42798 (uncharacterized protein)
- CG42823 (uncharacterized protein)
- CG42827 (uncharacterized protein)
- CG42828 (uncharacterized protein)
- CG43145 (uncharacterized protein)
- CG43165 (uncharacterized protein)
- CG43350 (uncharacterized protein)
- CG43703 (uncharacterized protein)
- CG44008 (uncharacterized protein)
- CG45011 (uncharacterized protein)
- CG45012 (uncharacterized protein)
- CG7695 (uncharacterized protein)
- CG7906 (uncharacterized protein)
- CG8066 (uncharacterized protein)
- Cow (Carrier of Wingless)
- Cys (Cystatin-like)
- Diap1 (Death-associated inhibitor of apoptosis 1)
- Diap2 (Death-associated inhibitor of apoptosis 2)
- fat-spondin (fat-spondin)
- Fs (Follistatin)
- IM33 (Immune induced molecule 33)
- Kaz-m1 (Kazal-type protease inhibitor m1)
- Kaz1-ORFB (Kaz1-ORFB)
- magu (magu)
- Mcr (Macroglobulin complement-related)
- nec (necrotic)
- Oatp26F (Organic anion transporting polypeptide 26F)
- Oatp30B (Organic anion transporting polypeptide 30B)
- Oatp33Ea (Organic anion transporting polypeptide 33Ea)
- Oatp33Eb (Organic anion transporting polypeptide 33Eb)
- Oatp58Da (Organic anion transporting polypeptide 58Da)
- Oatp58Dc (Organic anion transporting polypeptide 58Dc)
- PI31 (Proteasome inhibitor 31 kDa)
- Reck (Reversion-inducing-cysteine-rich protein with kazal motifs)
- REG (Proteasome regulator gamma)
- Sfp23F (Seminal fluid protein 23F)
- Sfp24Bb (Seminal fluid protein 24Bb)
- Sfp24Bc (Seminal fluid protein 24Bc)
- Sfp24Bd (Seminal fluid protein 24Bd)
- Sfp24C1 (Seminal fluid protein 24C1)
- Sfp33A3 (Seminal fluid protein 33A3)
- Spn27A (Serpin 27A)
- Spn28B (Serpin 28B)
- Spn28Da (Serpin 28Da)
- Spn28Dc (Serpin 28Dc)
- Spn28F (Serpin 28F)
- Spn38F (Serpin 38F)
- Spn42Da (Serpin 42Da)
- Spn42Db (Serpin 42Db)
- Spn42Dc (Serpin 42Dc)
- Spn42Dd (Serpin 42Dd)
- Spn42De (Serpin 42De)
- Spn43Aa (Serpin 43Aa)
- Spn43Ab (Serpin 43Ab)
- Spn43Ad (Serpin 43Ad)
- Spn47C (Serpin 47C)
- Spn53F (Serpin 53F)
- Spn55B (Serpin 55B)
- Spn75F (Serpin 75F)
- Spn77Ba (Serpin 77Ba)
- Spn88Ea (Serpin 88Ea)
- Spn88Eb (Serpin 88Eb)
- Tep1 (Thioester-containing protein 1)
- Tep2 (Thioester-containing protein 2)
- Tep3 (Thioester-containing protein 3)
- Tep4 (Thioester-containing protein 4)
- Timp (Tissue inhibitor of metalloproteases)
